Organism: Drosophila melanogaster
Source: FlyBase metabolic pathways

Members (4):
alpha-Man-Ib, GCS1, GCS2alpha, GCS2beta

Pathway: Endoplasmic reticulum n-glycan trimming (PGERT)
Identifier: FBgg0002122
Parent terms: subgroup of Protein n-glycosylation (PGASN)
